Set: PMC7215285 F3
Species: Homo sapiens
Database: Enrichr library PFOCR Pathways 2023
Study: PMC7215285
Set type: genes read from a pathway figure of a published paper
Resource: https://pfocr.wikipathways.org/

Genes (10):
ACLY, FH, FLNB, G6PD, G6PDX, HDAC4, HK2, LDHA, PGD, TKT
